Increased Hematocrit (MP:0002608)
Mus musculus, Enrichr library KOMP2 Mouse Phenotypes 2022

Set type: genes associated with a phenotype
Resource: https://www.mousephenotype.org/

Genes (79):
- Abca6 (ATP-binding cassette, sub-family A member 6)
- Ablim3 (actin binding LIM protein family, member 3)
- Adarb1 (adenosine deaminase, RNA-specific, B1)
- Adcy3 (adenylate cyclase 3)
- Aftph (aftiphilin)
- Ago1 (argonaute RISC catalytic subunit 1)
- Akap10 (A kinase anchor protein 10)
- Angel1 (angel homolog 1)
- Ap4e1 (adaptor-related protein complex AP-4, epsilon 1)
- Ap4m1 (adaptor-related protein complex AP-4, mu 1)
- Arhgef1 (Rho guanine nucleotide exchange factor 1)
- Asb10 (ankyrin repeat and SOCS box-containing 10)
- Atp13a3 (ATPase type 13A3)
- Bbs5 (Bardet-Biedl syndrome 5)
- Bcl2l12 (BCL2 like 12)
- Cdc20b (cell division cycle 20B)
- Cfb (complement factor B)
- Chn1 (chimerin 1)
- Cib1 (calcium and integrin binding 1)
- Clpp (caseinolytic mitochondrial matrix peptidase proteolytic subunit)
- Clstn1 (calsyntenin 1)
- Cpe (carboxypeptidase E)
- Csf3 (colony stimulating factor 3 (granulocyte))
- Ctss (cathepsin S)
- Cyb561 (cytochrome b-561)
- Dcdc2b (doublecortin domain containing 2b)
- Eme1 (essential meiotic structure-specific endonuclease 1)
- Fahd2a (fumarylacetoacetate hydrolase domain containing 2A)
- Fam110b (family with sequence similarity 110, member B)
- Fam163a (family with sequence similarity 163, member A)
- Fam221a (family with sequence similarity 221, member A)
- Fbxl2 (F-box and leucine-rich repeat protein 2)
- Fbxo43 (F-box protein 43)
- Fpr3 (formyl peptide receptor 3)
- Gpr183 (G protein-coupled receptor 183)
- Gpx7 (glutathione peroxidase 7)
- Hmcn2 (hemicentin 2)
- Hnrnpr (heterogeneous nuclear ribonucleoprotein R)
- Iars2 (isoleucine-tRNA synthetase 2, mitochondrial)
- Ifng (interferon gamma)
- Il24 (interleukin 24)
- Irx6 (Iroquois homeobox 6)
- Lepr (leptin receptor)
- Lmod3 (leiomodin 3 (fetal))
- Lpcat2 (lysophosphatidylcholine acyltransferase 2)
- Lrrc4b (leucine rich repeat containing 4B)
- Lyplal1 (lysophospholipase-like 1)
- Mettl5 (methyltransferase 5, N6-adenosine)
- Mybbp1a (MYB binding protein (P160) 1a)
- Myh1 (myosin, heavy polypeptide 1, skeletal muscle, adult)
- Oscp1 (organic solute carrier partner 1)
- Pdpr (pyruvate dehydrogenase phosphatase regulatory subunit)
- Phkg2 (phosphorylase kinase, gamma 2 (testis))
- Pm20d1 (peptidase M20 domain containing 1)
- Ppp2r5e (protein phosphatase 2, regulatory subunit B', epsilon)
- Rad1 (RAD1 checkpoint DNA exonuclease)
- Rad18 (RAD18 E3 ubiquitin protein ligase)
- Rd3 (retinal degeneration 3)
- Rnf43 (ring finger protein 43)
- Rxfp2 (relaxin/insulin-like family peptide receptor 2)
- Sack1g (scaffolding CK1 anchoring protein G)
- Sema5b (sema domain, seven thrombospondin repeats (type 1 and type 1-like), transmembrane domain (TM) and short cytoplasmic domain, (semaphorin) 5B)
- Sspn (sarcospan)
- Stau2 (staufen double-stranded RNA binding protein 2)
- Svep1 (sushi, von Willebrand factor type A, EGF and pentraxin domain containing 1)
- Sytl1 (synaptotagmin-like 1)
- Tbc1d4 (TBC1 domain family, member 4)
- Thra (thyroid hormone receptor alpha)
- Tm2d1 (TM2 domain containing 1)
- Tmem72 (transmembrane protein 72)
- Tnfsf18 (tumor necrosis factor (ligand) superfamily, member 18)
- Tppp (tubulin polymerization promoting protein)
- U2surp (U2 snRNP-associated SURP domain containing)
- Ube2e1 (ubiquitin-conjugating enzyme E2E 1)
- Ube3a (ubiquitin protein ligase E3A)
- Ubl7 (ubiquitin-like 7 (bone marrow stromal cell-derived))
- Ucp1 (uncoupling protein 1 (mitochondrial, proton carrier))
- Wdr53 (WD repeat domain 53)
- Ydjc (YdjC homolog (bacterial))
